Gene list: HCC2935
Species: Homo sapiens
Database: Harmonizome dataset CCLE Cell Line Gene Mutation Profiles
Set type: cell line
Association: gene-cell line associations by mutation of gene in cell line
Measurement: gene mutation by hybrid capture sequencing

Genes (73):
TOX3, NFIA, PDE4DIP, GSDME, MIEN1, NYNRIN, PAX3, ILK, SEPTIN3, NFATC1, ADAM28, LMNB1, TP53, DICER1, AURKC, FANCI, UBE2O, TEK, BCR, MAP3K1, CLTCL1, ITK, MAF, PDGFRA, LASP1,
ACACA, VEGFC, TTN, TMEM123, LDHA, NR1H2, WDHD1, PIK3C2G, MAML3, FANCB, NEK3, AKAP6, ACSL6, NUAK2, ADGRG4, SUZ12, AAK1, CYP2B6, MAP3K14, FN1, CACNB2, NCOA3, HSP90B1, GRIA3, COQ8A,
FANCA, EPHA6, RPS6KL1, HIF1A, NCAM1, APC, DFFA, MCM3AP-AS1, PTEN, FLI1, KLK7, CEP43, STK31, EDN1, ARFGEF1, MALT1, GRIN2A, ITPR2, GUCY2C, DACH1, TAF1, CDK11B, PRKDC
